Organism: Mus musculus (genes given as human orthologs)
Source: Harmonizome dataset MPO Gene-Phenotype Associations
Set type: phenotype
Association: gene-phenotype associations from phenotyping studies of knockout mice
Measurement: association by various assays depending on phenotype

Genes (58):
- HIF1AN (hypoxia inducible factor 1 subunit alpha inhibitor)
- FGL1 (fibrinogen like 1)
- TRIB1 (tribbles pseudokinase 1)
- BSCL2 (BSCL2 lipid droplet biogenesis associated, seipin)
- AGPAT2 (1-acylglycerol-3-phosphate O-acyltransferase 2)
- PPARGC1B (PPARG coactivator 1 beta)
- CDKN1A (cyclin dependent kinase inhibitor 1A)
- SERTAD2 (SERTA domain containing 2)
- CAV1 (caveolin 1)
- RBL1 (RB transcriptional corepressor like 1)
- LIPE (lipase E, hormone sensitive type)
- ESRRA (estrogen related receptor alpha)
- MIR378A (microRNA 378a)
- FGF21 (fibroblast growth factor 21)
- NCOA3 (nuclear receptor coactivator 3)
- NR2C2 (nuclear receptor subfamily 2 group C member 2)
- PPARG (peroxisome proliferator activated receptor gamma)
- LEP (leptin)
- PLIN2 (perilipin 2)
- NOS3 (nitric oxide synthase 3)
- MC3R (melanocortin 3 receptor)
- NCOR1 (nuclear receptor corepressor 1)
- MFSD2A (MFSD2 lysolipid transporter A, lysophospholipid)
- ESR1 (estrogen receptor 1)
- SRA1 (steroid receptor RNA activator 1)
- CRHR2 (corticotropin releasing hormone receptor 2)
- ARRDC3 (arrestin domain containing 3)
- FTO (FTO alpha-ketoglutarate dependent dioxygenase)
- EPG5 (ectopic P-granules 5 autophagy tethering factor)
- HDC (histidine decarboxylase)
- LIPA (lipase A, lysosomal acid type)
- AGTR2 (angiotensin II receptor type 2)
- LPIN1 (lipin 1)
- KSR1 (kinase suppressor of ras 1)
- PHF2 (PHD finger protein 2)
- NR1H4 (nuclear receptor subfamily 1 group H member 4)
- INSIG1 (insulin induced gene 1)
- CDKN1B (cyclin dependent kinase inhibitor 1B)
- OMA1 (OMA1 zinc metallopeptidase)
- CES1 (carboxylesterase 1)
- LCLAT1 (lysocardiolipin acyltransferase 1)
- CRTC3 (CREB regulated transcription coactivator 3)
- TLR2 (toll like receptor 2)
- FFAR4 (free fatty acid receptor 4)
- RAPGEF3 (Rap guanine nucleotide exchange factor 3)
- MRAP2 (melanocortin 2 receptor accessory protein 2)
- TBC1D4 (TBC1 domain family member 4)
- PCNA (proliferating cell nuclear antigen)
- CNOT3 (CCR4-NOT transcription complex subunit 3)
- KDM3A (lysine demethylase 3A)
- SAMD4A (sterile alpha motif domain containing 4A)
- NCOR2 (nuclear receptor corepressor 2)
- TGFB1 (transforming growth factor beta 1)
- PLSCR3 (phospholipid scramblase 3)
- LGALS12 (galectin 12)
- CSPG4 (chondroitin sulfate proteoglycan 4)
- PCK1 (phosphoenolpyruvate carboxykinase 1)
- PLIN1 (perilipin 1)

Gene list: abnormal white fat cell morphology
any structural anomaly of fat cells with light coloration and few mitochondria; these contain a scant ring of cytoplasm surrounding a single large lipid droplet or vacuole (Mammalian Phenotype Ontology, MP_0009117)
Link: http://www.informatics.jax.org/searches/Phat.cgi?id=MP:0009117
